microRNA set: Bzrap1
Species: Mus musculus
Database: miEAA, miRTarBase mature

microRNAs (1):
mmu-miR-136-5p
